Phenotype: Thickened cortex of the clavicle
Species: Homo sapiens
Database: Human Phenotype Ontology gene annotations
Description: Abnormal thickening of the cortex of the clavicle.
Identifier: HP:6000936
Synonyms: Broad cortex of clavicle; Cortical thickening of the clavicle; Thickened cortices of clavicle
Parent terms: is a Abnormal clavicle morphology

Genes with this phenotype in their diseases (1):
- COL1A1 (collagen type I alpha 1 chain): Caffey disease (OMIM:114000)
